Gene set: TG(18:4(6Z,9Z,12Z,15Z)/18:3(6Z,9Z,12Z)/o-18:0)
Species: Homo sapiens
Database: Harmonizome dataset HMDB Metabolites of Enzymes
Link: http://www.hmdb.ca/metabolites/HMDB55458
Set type: metabolite
Association: protein-metabolite associations by manual literature curation
Measurement: association by literature curation

Genes (34):
APOA1 APOA4 APOA5 APOB APOC3 APOE CD36 CEL CES1 CETP CPT1A CPT1B CPT2 DGAT1 DGAT2 LIPA LIPC LIPE LIPF LIPG LPL MGLL MOGAT1 MOGAT2 MOGAT3
MTTP P4HB PLB1 PNLIP PNLIPRP1 PNLIPRP2 PNPLA3 PNPLA4 SLC27A1
